non-membrane spanning protein tyrosine kinase activity
Bos taurus, Gene Ontology annotations

Catalysis of the reaction: ATP + protein L-tyrosine = ADP + protein L-tyrosine phosphate by a non-membrane spanning protein.

Identifier: GO:0004715
Parent terms: is a protein tyrosine kinase activity
Aspect: molecular function
Evidence codes: IBA biological aspect of ancestor; IEA electronic annotation; ISS sequence or structural similarity

Genes annotated directly (2):
- CSK (C-terminal Src kinase): enables, IBA
- FYN (FYN proto-oncogene, Src family tyrosine kinase): enables, IEA; ISS; IBA

Genes annotated directly: enables, IEA (28):
ZAP70, RIPK2, JAK1, MELK, MATK, TNK1, FES, WEE2, PTK2, BLK, WEE1, FGR, FER, PEAK1, TNK2, LCK, SYK, ABL2, TEC, JAK2, MTOR, ABL1, BTK, YES1, ITK,
DYRK1A, EIF2AK3, BAZ1B

Genes annotated directly: enables, IEA; IBA (13):
TXK PTK2B HCK PTK6 LYN FRK BMX STYK1 PKDCC SRC TYK2 SRMS JAK3
